Hepatitis C virus isolate HCR6: curated Gene Ontology annotations
Source: UniProt-GOA
Evidence codes: IDA direct assay; IPI physical interaction; ISS sequence or structural similarity

symbiont-mediated activation of host transcription (biological process, GO:1990216)
- Q913V3 (Genome polyprotein): involved in, IDA PMID:15380363; involved in, IDA (has input UniProtKB:O88942) PMID:15380363

host cell cytoplasm (cellular component, GO:0030430)
- Q913V3: located in, ISS

host cell endoplasmic reticulum membrane (cellular component, GO:0044167)
- Q913V3: located in, ISS

host cell lipid droplet (cellular component, GO:0044186)
- Q913V3: located in, ISS

host cell mitochondrial membrane (cellular component, GO:0044191)
- Q913V3: located in, ISS

host cell mitochondrion (cellular component, GO:0033650)
- Q913V3: located in, ISS

host cell nucleus (cellular component, GO:0042025)
- Q913V3: located in, IDA PMID:15380363; located in, ISS

host cell plasma membrane (cellular component, GO:0020002)
- Q913V3: located in, ISS

ATP hydrolysis activity (molecular function, GO:0016887)
- Q913V3: enables, ISS

NFAT protein binding (molecular function, GO:0051525)
- Q913V3: enables, IPI with UniProtKB:O88942 PMID:15380363

histone acetyltransferase regulator activity (molecular function, GO:0035034)
- Q913V3: enables, IDA PMID:15380363

protein binding (molecular function, GO:0005515)
- Q913V3: enables, IPI with UniProtKB:Q09472 PMID:15380363; enables, IPI with UniProtKB:O88942 PMID:15380363

ribonucleoside triphosphate phosphatase activity (molecular function, GO:0017111)
- Q913V3: enables, ISS
